Gene set: BTLA
Species: Homo sapiens
Database: Harmonizome dataset Pathway Commons Protein-Protein Interactions
Description: B and T lymphocyte associated. This gene encodes a member of the immunoglobulin superfamily. The encoded protein contains a single immunoglobulin (Ig) domain and is a receptor that relays inhibitory signals to suppress the immune response. Alternative splicing results in multiple transcript variants. Polymorphisms in this gene have been associated with an increased risk of rheumatoid arthritis. [provided by RefSeq, Aug 2011] (NCBI Entrez Gene Database, 151888)
Link: http://www.ncbi.nlm.nih.gov/gene/151888
Set type: interacting protein
Association: protein-protein associations from low-throughput or high-throughput protein-protein interaction data
Measurement: association by data aggregation

Genes (4):
PTPN11 PTPN6 VTCN1 TNFRSF14
